Organism: Mus musculus
Source: RegNetwork

Targets (134):
4921524J17Rik, Abraxas2, Acsl6, Acvr1, Adamts5, Aff1, AI836003, Aifm2, Amd1, Amd2, Arglu1, Arhgap18, Armcx2, Asic2, Atoh1, Atp6v1e2, Bmp15, Cacna2d1, Capza2, Cdc42ep3, Cep350, Clec12b, Cmss1, Cnot1, Col11a1,
Cops2, Creb1, Crebrf, Cxcl9, Cyb5r1, Dennd10, Deup1, Dmrt3, Dnajc18, Dpp4, Dusp10, Dusp22, Dyrk1a, Eef1a1, Foxg1, Frk, Fzd3, G3bp1, Gas2l1, Gda, Ggt7, Gna13, Gorasp2, Gpr6, Grm8,
Hibadh, Hnrnpa2b1, Hnrnpa3, Jade1, Jdp2, Kpna6, Krt25, Krtap13-1, Lrrn1, Ltbr, Lypla1, Lyrm7, Magi1, Map3k5, Map4k3, Marf1, Mecp2, Med26, Mef2c, Ms4a13, Ms4a2, Mta3, Mtm1, Mxd1, Myt1l,
Nefm, Nfatc2, Nfkbid, Nppa, Nxt2, Odz3, P2ry2, Pabpc1, Pax9, Pbx1, Pdc, Peg12, Plxdc2, Plxnc1, Ppfibp2, Proser1, Prune2, Ptpn1, Ptrh1, Qtman, Rdh10, Rgn, Rint1, Rragc, Rtkn2,
Rybp, Scn8a, Selenot, Sesn3, Sh3kbp1, Shisa6, Slc16a7, Slco1a1, Slit2, Smarca1, Snx7, Sox2, Spred1, Spry1, Stpg3, Syn2, Tasor, Tbc1d1, Tbl2, Tcerg1, Tial1, Tlx1, Triap1, Trpm3, Tslp,
Uhmk1, Usp19, Uvrag, Ythdf2, Zbtb43, Zfc3h1, Zfp273, Zfp385a, Zscan18

Regulator: mmu-miR-450a-5p
